# GO0048168 regulation of neuronal synaptic plasticity

Organism: Rattus norvegicus
Source: miEAA, miRWalk GO mature

microRNAs (1):
rno-miR-290
